absent deltoid tuberosity
Mus musculus (genes given as human orthologs), Harmonizome dataset MPO Gene-Phenotype Associations

missing the rough elevation at the middle of the lateral side of the shaft of the humerus to which the deltoid muscle attaches (Mammalian Phenotype Ontology, MP_0004354)

Link: http://www.informatics.jax.org/searches/Phat.cgi?id=MP:0004354
Set type: phenotype
Association: gene-phenotype associations from phenotyping studies of knockout mice
Measurement: association by various assays depending on phenotype

Genes (9):
- BMPER (BMP binding endothelial regulator)
- NABP2 (nucleic acid binding protein 2)
- AMER1 (APC membrane recruitment protein 1)
- SOX9 (SRY-box transcription factor 9)
- CACNA1S (calcium voltage-gated channel subunit alpha1 S)
- TGFBR3 (transforming growth factor beta receptor 3)
- RUNX2 (RUNX family transcription factor 2)
- TGFB2 (transforming growth factor beta 2)
- SCX (scleraxis bHLH transcription factor)
